# PMC4636226-pone.0141171.s004.xls-Genes Down mRNA-Unnamed 18

Organism: Homo sapiens
Source: Enrichr library Rummagene signatures
Set type: gene sets mined from supplementary tables of open-access papers
Resource: https://rummagene.com/

Labelled down (227):
AAR2, ABHD17B, ADAT1, ADNP2, ALG13, AP1G1, ARID5A, ARRDC2, ATF7IP2, ATXN1, ATXN1L, ATXN7, BACH2, BBX, BCL3, BIRC3, BRWD1, CAMK2D, CBLL1, CBLL2, CBX4, CCNT1, CCR4, CD28, CD83,
CDK12, CDK17, CDR2, CGRRF1, CHD1, CLP1, CMC1, CNOT6L, COQ10B, CREBRF, CREM, CSGALNACT2, CST7, CTDSPL2, CUL2, DBF4, DCTN4, DCTN6, DDIT3, DDX6, DHRS3, DHX8, DIS3, DNAJB1, DNAJB6,
DNTTIP2, DUSP11, DUSP2, DYNLT1, ELF1, EZR, FAM177A1, FASTKD5, FBXL3, FBXO33, FCRL6, FEM1B, FOSL2, G3BP2, GABARAPL1, GABARAPL3, GNA13, GOLT1B, GPR132, GPR174, GRAP2, GTF2B, GZMA, GZMB, GZMH,
GZMK, HBA1, HBA2, HBB, HBD, HBP1, HIF1A, HOPX, HSPA13, IFNGR1, IKZF5, IP6K1, ISCA1, ITGAM, JOSD1, KANSL2, KBTBD2, KDM3A, KLF3, KLHL24, KLHL28, KRR1, KRT1, LAG3, LEPROTL1,
LITAF, LRRC8C, LYPD3, MAD2L1BP, MAFK, MAP3K8, MAPK1IP1L, MAPK8IP3, MEF2D, METRNL, MGAT4A, MOAP1, MOB4, MTERF4, MTFP1, MUL1, MXI1, MXRA7, NCOA3, NECAP1, NFE2L2, NGDN, NINJ1, NKG7, NOL11,
NR1D1, NR3C1, NR4A2, NRBF2, NUFIP2, OGT, OSER1, P2RY10, PAFAH1B2, PAG1, PASK, PATL2, PDE4D, PDP1, PELI1, PER1, PFKFB3, PGGHG, PGRMC2, PIAS1, PIK3CA, PIK3R1, PIM3, PJA2, PLEKHA1,
PLK3, PPP1CB, PPP1R16B, PRDM2, PRRC2C, PRSS23, PTP4A1, PTPN4, PYROXD1, QTMAN, RAB11FIP4, RAB21, RAB30, RAB8B, RAB9A, RBM38, RC3H2, RFFL, RNF125, RNF4, RNMT, RORA, RPS26, RPS26P11, S1PR1,
S1PR5, SAMSN1, SAR1A, SBDS, SC5D, SDCBP, SDE2, SELENOK, SERINC1, SESN3, SETD1B, SFI1, SGTB, SIK1, SLC25A37, SLC2A14, SLC2A3, SLC7A5, SMAD7, SNRK, SP3, SPATA13, SPPL3, SPTY2D1, TAMALIN,
TBC1D15, TBX21, TCP11L2, TENT5C, TERF2IP, TGFBR3, TGIF1, TIPARP, TMED7, TMED7-TICAM2, TNIK, TOR1AIP1, TPR, TRAF1, TRMO, USP3, USP38, UVRAG, VAMP1, VPS37B, WDR43, YPEL5, YTHDF3, ZBTB18, ZC3H12A,
ZEB2, ZNF800

Study: PMC4636226
